Organism: Homo sapiens
Source: Enrichr library Rummagene transcription factors
Set type: gene sets mined from supplementary tables of open-access papers
Resource: https://rummagene.com/

Genes (41):
ACVR1 MCEE PROC COL5A2 HSPD1 FANCL REEP1 MSH6 TTC21B ACADL NEUROD1 CHRNA1 STAT1 GAD1 SCN1A CACNB4 GFPT1 ICOS TTN PGAP1 NEB CASP8 COL3A1 SLC3A1 GGCX
DYSF SCN9A ALS2 COG6 CNGA3 AGPS PNPT1 DCTN1 LIMS2 HIBCH MOGS MPV17 SCN2A MMADHC GLI2 XDH

Set: PMC6263041-12883 2018 1199 MOESM3 ESM.xlsx-Sheet1-SIX3 SIX3
Study: PMC6263041
